Gene list: PID
Species: Homo sapiens
Database: Enrichr library Pfam Domains 2019
Set type: genes whose proteins contain a domain or belong to a family
Resource: https://pfam.xfam.org/

Genes (26):
- DAB2 (DAB adaptor protein 2)
- NUMBL (NUMB like endocytic adaptor protein)
- NUMB (NUMB endocytic adaptor protein)
- TBC1D4 (TBC1 domain family member 4)
- MAPK8IP1 (mitogen-activated protein kinase 8 interacting protein 1)
- SHC3 (SHC adaptor protein 3)
- RABGAP1 (RAB GTPase activating protein 1)
- APBA2 (amyloid beta precursor protein binding family A member 2)
- APBA3 (amyloid beta precursor protein binding family A member 3)
- APBA1 (amyloid beta precursor protein binding family A member 1)
- TBC1D1 (TBC1 domain family member 1)
- APPL1 (adaptor protein, phosphotyrosine interacting with PH domain and leucine zipper 1)
- SHC1 (SHC adaptor protein 1)
- DAB1 (DAB adaptor protein 1)
- APBB2 (amyloid beta precursor protein binding family B member 2)
- ANKS1A (ankyrin repeat and sterile alpha motif domain containing 1A)
- ANKS1B (ankyrin repeat and sterile alpha motif domain containing 1B)
- APBB1 (amyloid beta precursor protein binding family B member 1)
- SHC2 (SHC adaptor protein 2)
- APBB3 (amyloid beta precursor protein binding family B member 3)
- APPL2 (adaptor protein, phosphotyrosine interacting with PH domain and leucine zipper 2)
- MAPK8IP2 (mitogen-activated protein kinase 8 interacting protein 2)
- GULP1 (GULP PTB domain containing engulfment adaptor 1)
- SHC4 (SHC adaptor protein 4)
- LDLRAP1 (low density lipoprotein receptor adaptor protein 1)
- NOS1AP (nitric oxide synthase 1 adaptor protein)
